GO term: interphase microtubule organizing center
Species: Mus musculus
Database: Gene Ontology annotations
Description: A microtubule organizing center found in interphase cells, which organize a longitudinal array of three to five MT bundles from the nuclear envelope during interphase. Each MT bundle is composed of two to seven MTs arranged in an antiparallel configuration, with the dynamic MT plus ends extending toward the cell tips and stable minus ends near the nucleus.
Identifier: GO:0031021
Synonyms: iMTOC; interphase microtubule organising center; interphase MTOC
Parent terms: is a microtubule organizing center
Aspect: cellular component
Evidence codes: IBA biological aspect of ancestor; IDA direct assay; IEA electronic annotation; ISO sequence orthology; ISS sequence or structural similarity

Genes annotated directly (5):
- Dynlt2b (dynein light chain Tctex-type 2B): colocalizes with, IEA
- Nlrp3 (NLR family, pyrin domain containing 3): located in, IDA PMID:34861190
- Birc5 (baculoviral IAP repeat-containing 5): located in, ISS; ISO
- Dync2i1 (dynein 2 intermediate chain 1): colocalizes with, IBA; IEA
- Mzt1 (mitotic spindle organizing protein 1): is active in, IBA
